Ildr2
Mus musculus, miEAA, miRTarBase mature

microRNAs (19):
mmu-miR-1264-3p, mmu-miR-129-5p, mmu-miR-17-5p, mmu-miR-186-5p, mmu-miR-190a-5p, mmu-miR-216b-5p, mmu-miR-3070-2-3p, mmu-miR-3070-3p, mmu-miR-326-3p, mmu-miR-330-5p, mmu-miR-345-3p, mmu-miR-450b-5p, mmu-miR-466d-5p, mmu-miR-466i-5p, mmu-miR-466k, mmu-miR-466l-5p, mmu-miR-5101, mmu-miR-758-3p, mmu-miR-7b-5p
